Set: Ion transport domain
Species: Homo sapiens
Database: Harmonizome dataset InterPro Predicted Protein Domain Annotations
Link: https://www.ebi.ac.uk/interpro/entry/IPR005821
Set type: protein domain
Association: protein-protein domain associations by sequence similarity to domain signatures
Measurement: association by computational motif search

Genes (104):
HCN2, KCNH3, CACNA1B, KCNA7, TRPV3, CACNA1C, KCNG3, ITPR3, KCNA4, TRPC4, TPCN2, SCN3A, CACNA1G, CNGA1, KCNQ2, CATSPER2, HCN3, SCN11A, KCNH8, KCNC4, HCN4, RYR1, CATSPER3, KCNH4, KCNA5,
TRPV5, TRPC5, KCNG2, KCNA6, TRPA1, KCNA1, HCN1, CACNA1I, TRPC3, KCND2, KCNA2, KCNH5, HVCN1, KCNU1, KCNV1, SCN1A, KCNC2, KCNB2, KCNMA1, TRPV4, KCNF1, TRPC1, TRPC7, ITPR1, KCNS2,
SCN2A, KCND1, CACNA1D, SCN10A, CACNA1E, KCNA10, SCN8A, TRPC6, KCNG4, CACNA1S, TRPM1, KCNB1, KCNS1, KCNC1, TRPV6, KCND3, CATSPER4, KCNH6, CNGA2, ITPR2, TRPM2, KCNA3, TRPM3, TPCN1, RYR3,
TRPV2, NALCN, KCNQ5, KCNH2, KCNS3, CACNA1F, KCNG1, SCN4A, KCNQ4, KCNQ3, SCN7A, RYR2, CNGA3, KCNV2, TRPM4, TPTE, CACNA1H, SCN9A, CNGA4, CATSPER1, TRPM8, KCNH7, CACNA1A, TPTE2, KCNQ1,
KCNC3, TRPM7, KCNH1, SCN5A
